GO term: positive regulation of platelet formation
Species: Rattus norvegicus
Database: Gene Ontology annotations
Description: Any process that activates or increases the frequency, rate or extent of platelet formation.
Identifier: GO:1905221
Synonyms: positive regulation of platelet extrusion; up regulation of platelet extrusion; up regulation of platelet formation; up-regulation of platelet extrusion; up-regulation of platelet formation; upregulation of platelet extrusion
Parent terms: is a positive regulation of cell morphogenesis; is a positive regulation of myeloid cell differentiation; is a regulation of platelet formation
Regulates: positively regulates platelet formation
Aspect: biological process
Evidence codes: IEA electronic annotation; IMP mutant phenotype; ISO sequence orthology

Genes annotated directly (2):
- Mpl (MPL proto-oncogene, thrombopoietin receptor): involved in, IMP PMID:10606160
- Prkdc (protein kinase, DNA-activated, catalytic subunit): involved in, IEA; ISO
